Gene list: Parastrial nucleus
Species: Mus musculus (genes given as human orthologs)
Database: Harmonizome dataset Allen Brain Atlas Adult Mouse Brain Tissue Gene Expression Profiles
Set type: tissue
Association: gene-tissue associations by differential expression of gene across tissues
Measurement: gene expression by in situ hybridization

High expression (742):
PRSS37, NLRC5, OR51A7, BICDL2, A1BG, ZBTB14, TP73, TFAP2E, IL36A, ANKRD65, PEX7, MBD3L1, METTL1, NT5C1B, SLC5A8, LRRC10, GPR22, CLDN14, PIERCE2, CYP17A1, PLA2G3, TBXA2R, NEMP2, PHC3, COP1,
THAP4, PHF13, NASP, TMEM86A, TXNDC2, SLC35E3, CDK5RAP3, XRRA1, SMO, SEC61A2, ZBTB21, ANKRD1, SNX4, ZFP30, TLR8, LMOD3, TNFRSF10A, ECEL1, AOPEP, ASB7, LMLN, XDH, CIRBP, LOC728392, ASIC3,
PLA2G4F, IL1B, CPSF4, MAGOHB, ALDH1B1, VCL, EMC8, VPS28, KLHL29, P2RY2, PAK1IP1, ITPRIP, PHOSPHO2, SH3GL3, WFDC9, MRM2, CPLANE1, INS, KDM5A, ZNF446, STKLD1, FOXM1, PCDH8, ZBTB34, IFT74,
SLC25A29, HSD11B1, GOLGA7, C1QC, DEPDC1B, FOXF1, CD38, TIFA, PTAFR, OR5A1, OR51F2, HOXA10, GPR87, ZNF839, XPC, GRID1, FAM221B, MESP1, SOCS3, RING1, AASDHPPT, ZFP92, VPS51, SEPHS2, SHC2,
HYPK, CDKL3, TOP3A, NEO1, CYB561A3, ZNF655, TFCP2, SLC40A1, TRIM55, GART, SEMA3C, CD300LG, TSPO, C17orf58, ATXN1, GTSF1L, RFC5, HMGB4, RAB4B, TIMM29, SIGIRR, PDE11A, TCF21, CEACAM20, PEX3,
RPF2, LHX6, MTIF3, ADAMTS18, HSPE1, TEX22, CTC1, STRA13, RDH12, TOX4, MEST, PDS5B, C4orf33, NPY2R, BCAP29, RPS15, GAP43, RTL3, PHF6, PALS2, TRIQK, PRF1, C1orf52, C1orf162, XPO1,
PDIA6, TNFSF18, CATSPERG, AAMP, MMP19, ZNF483, BLOC1S2, TTC38, PUS7, FANCL, COLEC11, STOX1, RNASE6, AR, DNAH10, COMMD2, FBXL18, ZFHX3, CIB2, DICER1, RHBDL1, CSPG4, ZNF25, SLA2, APOBEC4,
KLHL21, GPC3, NENF, CENPN, CRLS1, CDCA7, NTSR2, MYO1A, MINAR2, GRIK1, ARVCF, TLR1, WNT16, MAP2K3, PNMA2, BLCAP, RXFP2, DOCK6, GCC1, SMC6, NTAN1, LOC102288414, IGSF6, VCPKMT, SQOR,
GAL, TBC1D10C, TAS2R4, APOA1, TMED1, MYO15A, CLEC4G, PBX1, DCP1B, SLC26A3, YDJC, SACK1B, RAD51B, TRIM40, DNTTIP2, TRPM5, TEX56P, PCDH11X, CEP68, TPO, MTRF1L, OR51S1, DCT, PDCD1LG2, PNOC,
CD163, GNPDA2, TBX6, S1PR3, SORCS1, SLC67A2, VSIG2, NEU4, OR6F1, P3H3, ZNF606, OIT3, C1QTNF7, TCF3, MYL2, PSMG1, ARFGEF2, DNAAF6, TPCN2, SLC44A2, SPINDOC, PRPF38A, DNAJC19, RBM6, BBOX1,
TEAD4, PDZRN4, PRDM1, HCAR2, PCED1B, ERCC3, SPMIP10, PROM1, RGS1, WDCP, DMRTA1, RNASE13, STK10, CTTNBP2NL, PRPF6, ZNF518A, CHD1L, KAT14, UQCC2, MST1, VIRMA, TOP1MT, PALM3, GALNT2, CPXM1,
NGB, RTL5, CNPY4, IRF7, PCCA, PPP1R10, SNAPC2, USP43, TOMM20, RAD54B, DLG5, OSBPL1A, CNOT10, PGR, FABP4, TRIM66, WSB1, IBA57, TLE1, CRH, RNF25, C14orf180, RBM12, GALR1, ZDHHC13,
POLR3B, CCL4, EPM2AIP1, IRF8, TMEM215, DRD5, TLR9, DSCAM, RRAS, ODAPH, OR6B1, REV3L, GABRG1, MC4R, DYNC2LI1, ERBB4, RYBP, KIF11, WT1, CDC42SE1, RHBG, POLE, XPO6, NOM1, FOXS1,
GUCD1, TBXT, ZP3, N4BP1, FBXO3, TRIM42, FBXO21, CASP6, TOR1AIP2, SGO2, GSTCD, TPGS2, CADM1, TMX4, TEX47, SH3BP5L, ZBTB20, STRAP, HAP1, TMEM106C, CDR2L, FBXO47, JMY, NOTCH4, RO60,
CNTROB, SLMAP, TUBGCP2, ANKRD27, DENND6A, C22orf23, AGR2, FRMPD2, NUDT16, INSYN2A, TRHR, THSD7B, GTF2H2, ERICH1, IQCF5, HSF4, PFDN4, FAM53A, RXFP3, SYTL5, MRM3, STX17, TMEM240, PRMT1, MB,
HTR7, IL36R, PLXNB3, PLCD3, ACRV1, NAT10, DIAPH3, GTPBP4, TCEAL7, EED, GOSR1, CDK5RAP1, NMU, USH2A, AASS, RPS21, TSKU, LIPT1, IDH2, GNAT3, UQCC6, NRG4, ZC3H12D, TYMS, TPMT,
DBR1, TEDC1, MPL, BRMS1L, CRABP1, DGKK, SNCAIP, SEM1, MAP1S, C1GALT1C1, BMP10, ENO4, RNF186, MAGED1, DYNC2H1, ARHGAP27, UBE2M, PABPC5, FAM185A, ZNF644, TIAL1, COQ8B, TRAPPC14, URI1, CEP95,
PARD3B, MAGEH1, CPT1B, MKNK1, CDH4, NCAPG2, TMPRSS15, RTL6, FGFRL1, DNAI7, C1QA, C6orf118, NRP1, CYBB, STAG3, HK3, SYNJ2BP, NTS, PEG10, ADAM12, MAD1L1, ALOX15, VAMP3, USP29, PPP1R3F,
HELZ, RGS9BP, MMGT1, FZD10, CYP4A22, STK25, MBD5, PRSS50, TRPM6, TGFB1, CCL17, RPL3L, KPRP, RCE1, KIFAP3, PNMA5, PARP8, NR2E1, TAB1, USP11, ZBTB5, ATXN7L3B, ABCB10, PRPF19, SSH1,
GFRA1, KLRG1, VSX1, ATG16L2, PROM2, TMEM179, ACP6, AHCY, RNASE2, CCDC121, FKBP15, CNOT6L, ALK, OR1I1, NNAT, BRD1, SLC32A1, CDC27, ARMC12, DDX55, TACR2, DPP7, TMEM183A, ASCL1, GNRH1,
C14orf39, VPS72, PPP1R3A, NAGS, NT5DC1, PYROXD2, LRRC15, NRSN2, LRRC41, SETD1A, WDR74, GJD4, ZBED5, RBPJL, LRRC25, LCN6, ARHGEF15, ASCL2, TM4SF20, SLC1A4, TXNDC5, BSDC1, CHD5, GDF15, PTGS1,
ANKRD45, CENPE, ESR1, CIMIP6, GAD2, DNAJC4, OTX1, MTTP, CNIH4, DAAM1, KCTD20, MAGEB1, SHE, DSC2, MYG1, NPHP3, ITGAM, SSBP1, TSN, AZI2, DBH, ZFP57, CCSER1, GPBP1L1, TBK1,
IQCB1, TMPRSS3, SWI5, SLC43A3, POT1, FAM120C, ACO1, CLDND2, COL2A1, WBP2NL, RAB3GAP2, MPP7, EVPL, IQCE, GREM1, FLOT1, OSCP1, TAF4, CATSPER3, CD79B, SLC12A1, NR2C1, PPP1R3G, GHRL, TMEM266,
KLHDC10, TM4SF5, CEBPE, UNC5D, MAPT, RTRAF, RD3, SLC17A8, MESD, KDELR2, OXT, RIOK1, CDC7, KIAA0930, SSR4, SLC22A15, SMARCAD1, KCNK4, AK1, CAPS2, POPDC3, TCERG1L, ISX, NAA16, UBAP2,
PTK6, AKAP8L, TSPAN15, SHMT1, TRA2B, CAPN6, FDX1, PRPS1L1, P2RX1, ILDR1, DHX57, MEOX2, MORN1, MGAM, NKAPD1, RBL1, RNF145, R3HDML, TRPM7, ATP11B, PCTP, GGA2, MARCHF7, NME3, ALDOB,
PACS1, LOC646862, ALPK3, PIGW, SLC28A3, EFNA5, PAPPA, COL4A2, AGER, CCNE1, SNAPC1, ADAMTS16, CXCL2, KCNK16, IFRD1, KTI12, CTLA4, PCDH17, CMAS, FMO5, GAREM1, CCR10, TYRP1, GAN, CIB4,
AUNIP, FLCN, FAM135A, ADGRF1, USP50, RSPH4A, CENPU, RAB27B, GLT6D1, PNISR, ZNF205, ZNF319, RNASEL, PIWIL2, ETNPPL, RARS1, SLC26A5, CAPZA1, ADRA2C, SRSF7, REG4, LGALS12, GOLGA4, LCN2, TMX1,
CACNA1D, SNX7, LY6G5C, USHBP1, RSPH3, ZNF236, GPR101, OSTM1, SLC38A10, TAL2, ZNF512B, LTO1, SYPL2, ORMDL1, GEMIN5, FBN2, BACE2, TAOK3, SLC6A1, SZRD1, CLPP, KLHL10, STARD3NL, PRLR, TARBP2,
GIMAP8, ARHGEF39, GNAI2, CFAP74, FAM227B, UCHL3, ARHGEF37, MAST2, VAMP7, COX18, GRB10, FBXO4, SPEM2, FAM76A, LSG1, ARHGAP4, LY6H, PXYLP1, MIS18BP1, FREY1, KLK12, SRP72, N4BP2L1, PRRT4, RRM2B,
UPF3A, CDHR5, PNCK, RIPK3, COQ7, DRAP1, GALNTL6, BMP2, AGBL3, DLL1, ANKRD9, VPS13C, GPR149, NOXA1, CUTC, GLOD4, FAM111A

Low expression (672):
TUBB1, YEATS4, PTGIS, CIITA, HEMK1, ARHGEF28, SLC4A5, TEDC2, IQUB, PKN3, MKNK2, WDR44, APOH, RBFA, PARP10, NOTUM, PIN1, UPP1, PHLDA2, IL2RA, SPRY1, YTHDF1, FBLN5, TCF23, HAUS3,
CACNA1S, SPA17, GNB5, MRPL11, SIAH3, LRRC34, FBXO48, NOX1, PSCA, TDRD9, REEP4, KCNJ3, OR4D6, FPR2, POP5, MCM9, CDON, TMPRSS5, ZNF317, ZNF358, VWA5B1, PRDX4, CLPB, NUFIP2, ERF,
PCDHGB1, GPCPD1, ADORA1, S100A9, HSD17B14, CWF19L2, CMTM3, KIF13B, ENDOV, CFAP100, ZSWIM8, RTN4RL2, PPARG, TKTL2, COX17, VPS18, KLHL42, OTOP2, KIAA0825, ERBB2, ZNF672, TMED6, EML4, STAP2, CD3D,
ABHD6, FBLN7, TRAPPC6A, PAPLN, PSMD2, MBD1, NFIB, COX10, LUZP2, RBM4B, IDI1, PCDHB16, HOXD12, NEUROD1, ZIC2, SPICE1, CCDC186, SYVN1, IL12B, LRRIQ3, MED20, ACTC1, RAB38, NOL10, SSTR3,
NFIC, TAAR2, MAK16, KRT25, MORN5, DUOX1, PTK7, ELP4, DOCK3, BDKRB1, POU2F1, DNAI1, STARD10, BCDIN3D, LIPK, CKMT2, SIAH2, CDK5RAP2, PODN, SCRT2, ZNF638, ZFP69, ABHD16B, CFAP96, TRAF2,
NUDT22, RGS6, PDIA5, LARP6, FOXH1, PEAR1, MCEMP1, TBL1XR1, GINS4, ZNF780B, PDE6C, CCDC13, KIF1C, C4orf50, NAA20, ENO1, EHMT2, ADAT2, CLDN18, EIF1AY, CSNK1G3, HDAC4, FAAP24, OSM, CRISP1,
FSTL3, AIRE, SOCS4, ZNF800, ABCD2, PARP14, CDV3, TPCN1, ARAP1, KLHL27, TXLNA, SLC51B, NPM3, C2orf76, SMYD4, SKIC2, TSEN2, DPEP1, AGFG1, GRM4, MAN2A1, ATP6V1H, ST6GALNAC3, ARHGAP15, PRKAA2,
PDGFA, KLHL12, UBQLN3, DCLK1, IL5RA, ZNF558, ZKSCAN3, KRT73, B3GALT4, PHPT1, NCF1, UBAC1, FANCG, SLCO4A1, ADCK2, SH3BGRL2, RBBP4, AMDHD1, CXXC5, PSMB3, CLEC4F, LPAR4, SLAMF6, PRSS38, SLAMF9,
PKLR, OPA3, TNFAIP8, PGS1, RARA, JMJD4, SLC35G1, PPP1R13B, TNS1, APEX1, SLC37A2, C8B, FOXP3, SPMIP3, CTHRC1, ADPRHL1, SPATA4, PDZRN3, GALK2, ZBTB18, MYF6, TCF12, DUSP12, RMDN3, PYCR1,
OSTN, SV2B, AGXT2, CSTA, SCEL, MTUS1, DESI2, TSEN54, C3, SEPTIN5, SYAP1, NAALADL2, C1orf56, RAB43, KRTAP13-2, NINL, CHCT1, CYFIP2, TAF2, ANGPT2, ASCC1, ARHGAP9, LMAN2, STON2, SLU7,
USP18, BTBD2, MAFG, ANKS1A, PLA2G2E, TSPAN12, MAPK13, UMOD, BLNK, NKAP, KPNA4, PADI1, PIRT, SSU72, HTRA4, ASGR1, PLEK2, GTPBP1, BRPF1, IRAG2, GML, CDK14, APOA4, RPA2, SLC4A1,
PRSS46P, IFNB1, ORAI3, MPZ, CFAP141, SCFD1, THG1L, ANG, RNF112, C16orf90, KDM8, ULK1, GSTM4, POLR1B, LCN10, GRID2IP, BMP6, SLC38A12, C6orf120, FZD9, PPP3CC, TRMT10B, C5AR1, FSTL1, GPR150,
GTF2E1, CFAP119, CFLAR, TANGO6, REG1B, GNPTAB, CHP2, TMEM184C, PTPN14, UBASH3A, UGT2A3, DMGDH, CCDC93, KRT77, MREG, SORT1, PCDHGA3, BSN, DRC9, CENATAC, STK39, RGS3, CSGALNACT2, MEX3A, TLE3,
NFKBIB, POPDC1, MED22, ARMC3, RPF1, P3H2, ACACB, AQP7, MYBPHL, INTS6L, PRR29, ZBTB42, SH3TC1, RUSC2, HHIPL2, APBB2, HELB, RIPOR3, FBXW5, TYK2, NUP155, SLC35E4, MRPL54, MAPKAPK3, LPXN,
SLC39A4, ASGR2, DHPS, RPTN, BMAL1, LAMC3, TTLL7, KAZALD1, RWDD4, FBXO24, SCX, HSH2D, ARSA, TAF1B, EEF1AKMT1, GLRX3, TNFRSF25, GBF1, TTC23L, ZBTB17, SNAP91, CLEC12B, ITIH4, YTHDF3, SHROOM4,
CISD3, C1R, MEPE, FAM107B, C9orf43, EDARADD, ZNF8, ACOT8, LSR, HDDC3, BICD2, TNKS2, PRKAG1, FAM120A, TXNDC15, SYDE1, DAB2IP, RIMS4, SLC37A4, FHIP1A, LARGE2, PAFAH2, IKZF5, PSMB10, TSPAN9,
ARL8B, SIGLECL1, GRAMD2A, DUOXA2, ZC3H8, TMEM169, RAF1, H2BC7, SHOX2, ZNF567, MOB4, DCK, SLAIN1, LOC100129361, SPMIP8, ELOVL2, ARL1, SLC17A7, ITM2B, RPGRIP1, PIEZO2, PPP1R14B, ADGRG3, PTCD3, VTI1A,
CNN3, CLIC3, PTRH1, MYF5, PCYOX1L, WASHC5, ZZZ3, SCN11A, TM9SF1, FBXL21P, SAMD15, ZNF691, KMT5A, C19orf18, TRAK1, ACVR1, POFUT4, TMCO4, WWP1, LSMEM1, YPEL4, TRMT13, CCDC171, TLX3, HAPLN2,
NLRP10, NOP10, RAB11A, IP6K3, CD164L2, TSC22D4, TRIM28, SMAD6, SIAH1, FNTB, ZNF717, CLDN23, KLHDC7A, PPAT, SLC38A11, AFF1, KRT71, LGALS3, PPFIA1, CATSPERD, PAIP1, TSLIG1, SUCNR1, KIF12, TMEM174,
LEPR, ORC1, CDH26, IGF1R, GFOD1, OSGEPL1, TPGS1, VASH1, AMZ1, NCAPD2, KLHL6, IQCK, OAZ3, MED24, GRIPAP1, LMF1, FRMPD1, CIT, MINPP1, COQ8A, GPN2, TICAM2, UTS2R, UTP14A, ATP6V0A1,
GALE, MSANTD1, SALL2, CXCR6, SLC43A1, PIH1D1, YAE1, ATP1A1, AP1AR, KCNMA1, H1-2, POFUT1, MARVELD3, MRRF, SPRED2, C11orf87, IRGM, MYB, NUP214, MTCH2, GAL3ST4, SALL4, PCDHGA7, RAP1B, MON1A,
LPAR2, HELQ, OR3A3, RAG2, H2AJ, ATP4B, CCDC87, PFN1, PELI2, ADCY1, FJX1, TMEM116, RNASE12, PRR32, TIGD5, DSP, ATP6V0D2, CHMP3, LRP4, S100A14, TMEM52B, WDR89, DNAJC1, KDM7A, SPATA20,
KIF2B, ARHGEF5, TMEM139, SCGN, KLF11, TPT1, ATP8B1, RRP36, MOS, PLCXD3, UBXN1, SUN1, GZMK, CPEB1, DNAJB11, CD84, SRSF11, GPR84, B3GALNT2, ZNHIT1, PPARGC1B, RIBC1, RASAL2, SULT1B1, AMBN,
ZNF212, FADD, HOXC13, ZNF266, DDX51, SEC23A, NLRP2, CRTC2, LDLRAD3, ZNF471, RMND5A, YOD1, NFATC4, LRRC57, ZCWPW1, ADRA1D, GLIS3, NKIRAS2, PLAAT3, RNF185, TCN2, ADAD1, PCDHB11, HES6, MET,
CLDN22, PRKCZ, TMEM106A, SSTR5, GTPBP3, EVC2, SRSF9, MED23, GK5, NUDT12, CNBP, LRRC66, KLHL31, TUBD1, ADAM18, HEXA, RNF181, DCPH1, ZBTB22, KYAT3, SH2D4A, IHO1, TMEM98, RTN4R, SLURP1,
CSTF1, TRADD, TARM1, CNTD1, PIGG, ZC3HAV1L, CYTH3, CHRNE, SYTL2, PTPN3, COL14A1, NOP53, SULT6B1, NUP98, DDX4, C5orf52, FAR2, CAMSAP1, HYLS1, MIP, GEMIN6, MATN3, OCSTAMP, GLT8D2, RFT1,
URB1, KATNB1, JAGN1, POLR1C, TRIM37, NDUFB6, SLFN12L, SCNN1B, RWDD1, NUP85, SNRNP25, KLF6, SLC3A2, GPAT2, DARS1, IL9R, QRSL1, UBE2G1, SCUBE3, WDFY2, QTMAN, PCCB
